Organism: Gallus gallus
Source: Gene Ontology annotations
Aspect: cellular component
Evidence codes: IBA biological aspect of ancestor; IEA electronic annotation; ISS sequence or structural similarity

Genes annotated directly (3):
- DNAAF5: is active in, IBA
- DNAAF8: is active in, IBA | located in, IEA
- HSP90AB1 (heat shock protein 90 alpha family class B member 1): located in, ISS; IEA

Genes annotated directly: located in, IEA (7):
- DNAAF10
- DNAAF2
- RUVBL1 (RuvB like AAA ATPase 1)
- STIP1 (stress induced phosphoprotein 1)
- WDR18 (WD repeat domain 18)
- WDR78 (WD repeat domain 78)
- ZMYND10 (zinc finger MYND-type containing 10)

GO term: dynein axonemal particle
An aggregation of axonemal dyneins, their specific assembly factors, and broadly-acting chaperones that is located in the cytoplasm.
Identifier: GO:0120293
Parent terms: is a intracellular membraneless organelle; part of cytoplasm
